abnormal cell death
Mus musculus (genes given as human orthologs), Harmonizome dataset MPO Gene-Phenotype Associations

any anomaly in the cessation of function at the cellular level (Mammalian Phenotype Ontology, MP_0000313)

Link: http://www.informatics.jax.org/searches/Phat.cgi?id=MP:0000313
Set type: phenotype
Association: gene-phenotype associations from phenotyping studies of knockout mice
Measurement: association by various assays depending on phenotype

Genes (1026):
RAD9B, KAT2A, POLK, MUTYH, PARP14, IGF1, CDK5RAP2, SMC1B, ING2, RASA1, RLN1, MSH5, RAD50, MYMK, SMN1, MTFR1, SLC4A2, ERO1A, CTCF, TBPL1, FKBP8, FOXI1, UIMC1, DYNLT2, FGF10,
USP14, RB1, BUB1, CCNA1, LZTS1, UBE2I, MCM9, ZBTB16, TTN, ITGB1, RO60, ERCC2, CLOCK, PNPLA6, TSC2, DNMT3B, WNT5A, POU3F3, DFFA, PAX2, MYC, BCL2, ERCC1, MUC2, SIRT2,
MAD2L1, LPP, HSF2, DKC1, SMOC1, MAPK1, FKTN, CACNA1C, MAPK14, XRCC2, NCOA6, POLB, SMUG1, NOS1, RBX1, PTHLH, NFE2L2, SAFB, FOXC1, CHD2, SPOUT1, PTPRB, CLNS1A, MCPH1, MAOB,
KAT7, MLKL, HSPA1A, TRAF1, ZNF274, MPI, RBL2, CD3G, CNGB3, CXCR4, RASD1, NFKB1, CRIM1, PKD2, RDH12, TNFRSF18, MBOAT7, NPM1, BAX, GPX4, BACH1, ELAVL1, TDRD5, FASLG, SIRT6,
NOVA1, XPC, TBX4, SFN, ARIH2, DNASE1, NANOG, NTF4, MUS81, SERPINB9, MAP2K5, STIP1, ZDHHC17, RNASEH1, UBR5, GAL, CFLAR, H2BC11, THBS2, DDX17, SENP1, ATMIN, TSC1, LECT2, AHI1,
RNF168, SIM1, CASP6, ANTXR1, MAPKAPK2, BIRC5, AHR, HMGN1, CRADD, DAB2, DAP3, CUL9, HORMAD2, RELA, LIN7C, PRDX1, CD27, HDAC2, FAH, MCM10, CHI3L1, SLC4A3, BMP8A, S1PR1, CAST,
DDIT4, EDAR, ATF6, INSM1, MSRB3, CAPRIN1, MAGOH, NOTCH1, EGR4, EPM2A, SOD2, DUSP6, CTSB, HPRT1, INPP5D, XIAP, NBN, DRD2, DCC, PDGFRB, UBD, BHLHA9, ADM, ADRA1B, PAX8,
APAF1, JUN, E2F1, TAL1, SKP2, REV3L, IL6R, CCNG1, EEF1A2, MOV10L1, MUC5B, STAT1, USP10, GRIA2, ALKBH5, BIRC3, TP63, GSTZ1, XBP1, ERCC8, TBX1, SARM1, BECN1, TLR2, MTF1,
VASN, G6PD, NHEJ1, TAS1R1, ROR2, ILF3, CAMK2G, TGFB3, DDX4, SLC1A1, EHMT2, FRAS1, NOL3, FOS, REST, CHD8, UNC5A, ZFP36L1, FGF2, FOXO3, PELI1, ADCYAP1, PCTP, EYA1, CHEK2,
BMP8B, NPHP4, CALR, CDKN2D, KIF18A, BIRC6, VPS41, CDC25A, FOXA2, PAK2, AR, SOX10, TFAP2A, FGFRL1, HEXB, STK40, SEPTIN9, SIX1, OGG1, FTH1, PRDX2, BSX, APBB1, AIFM1, TYR,
CDX2, TERC, SMARCA5, DUSP4, DUSP1, PRKCQ, SWAP70, TERT, LAMB2, INSL6, ADAR, STC2, TNF, NUSAP1, MDM2, TCF3, SLC25A31, MAPK10, GRK1, HAVCR2, ELMO1, XRCC6, MAP3K6, PIP, TIGAR,
SYK, LIMS1, CDH4, IFNG, CUL3, ETS1, BUB1B, YWHAQ, GATA4, EIF4G3, KMT2B, RIPPLY3, RASSF5, PER2, SPAG16, SGO1, BMF, IKBKG, EXO1, GNL3, ID1, NLRC4, RBCK1, MEFV, ITPRIP,
ODC1, SYVN1, LRP8, RCHY1, CD59, HPCA, TJP2, LBR, PUM1, NCOA3, MYD88, SLC1A3, DAD1, INPP5F, NUMB, GPR37, CCS, XIRP2, SRRT, TP73, SEMA4A, NPAS4, PDGFRA, TDRD1, PLD6,
PSTPIP2, TWSG1, TRAF2, PAK4, MAP3K5, ATOH7, TERB1, CAMK2D, NLE1, MPG, XRCC4, CSK, TFRC, LGR4, FANCA, NFKBID, LCN2, BCL2L1, PTGS1, CASP8, BDNF, NXF2, EIF2AK2, GCLC, PTGER4,
MAP3K1, AGER, CHORDC1, MAGED1, PHB2, AGTR2, PRKDC, E4F1, SLC29A3, CXADR, SNCG, CRYAA, TNFRSF25, SMARCA4, NOA1, CDC20, SHH, GRN, HIPK1, SELENOP, USP4, SLX1A, GPC3, CNTF, G3BP1,
MRTFA, APC, NOX4, TSN, NABP2, CPAP, CTCFL, TENM4, RGN, CEBPB, ZFP36, PRPH2, SUMF1, SYNGAP1, FOXN4, ALMS1, TP53BP1, PTPN11, ATF6B, EDNRA, IL10, TIMP3, MXD3, EHD1, UGCG,
CREBBP, PSEN1, ASTN1, PKHD1, NUPR1, CC2D1A, GTSF1, GOLGA3, STIM2, JMJD1C, THBS1, TRADD, IVNS1ABP, SALL1, GCLM, GATA6, OGT, GBA2, ASIC3, SRR, COL5A3, MECP2, KDM1A, HINT1, TNFRSF21,
CD38, H1-2, NRARP, PLCG2, TULP1, ACVR1, PEA15, ZBTB17, PAFAH2, FCGR2B, DNMT1, RELB, ITGAM, DCTN1, CTNNBIP1, IRF3, IL34, UBE2K, DNM1L, PRNP, FBN2, PRKN, KAT8, HIPK2, LIMK2,
BBC3, AMER1, TP53BP2, SMYD1, TRAIP, SUZ12, CCN1, ZNF148, MAP3K7, ELAVL4, ZDHHC13, TPP2, TULP3, PITPNA, SLC4A7, TLX1, PTRH2, DOT1L, ATE1, SLC8A1, PPARD, PNP, RHOH, SLC7A11, RHEB,
LGALS3, KRT17, KDM3A, NTRK2, B3GNT2, S1PR2, BCL2L12, XRCC5, CBX7, CCBE1, CDK7, PTPN6, CLPP, HSPA5, SMC1A, RPS6KA5, BRD2, BMPR1B, SOD1, OVOL2, CCL13, PRDX4, SLC40A1, SOSTDC1, DEF6,
NR3C1, MAPK8, FANCD2, TP53, TGFB2, MEIG1, CASP12, TAF10, CHTF18, CCR2, FEN1, BAG3, IKBKB, MIS18A, DCAF1, CUL4B, UCP2, P2RX7, ZBTB18, HTT, ELOA, GRIN1, DDR2, MYBL1, MAPT,
SH3BP2, NDRG1, CSTB, APEX1, TDRD7, CDKN2C, ACTC1, AKT3, PPP1R9B, ATP1B2, RBM5, JMJD6, BBS1, HELLS, VEGFA, FBLIM1, NEUROD1, PARG, DCK, GLIPR1, RRM2B, MBD4, MAPK7, TUB, PTPRC,
CERS1, KIFAP3, UBE4B, MEIOB, GDF11, MRE11, POU4F2, DDX11, FSHR, CTNNB1, UNC5B, TNFRSF1A, TFAM, IP6K2, MAP3K12, RIT1, CSNK2A2, SSR3, ATM, PAFAH1B1, SPPL2A, PRF1, NRIP1, KDM2B, WRN,
CD3E, TREX2, KIF14, SEPTIN12, SHC1, RAD51D, UNG, ATP2B2, STAT3, FBXL5, TNIP1, DSG2, STAT6, AMN, EMX2, PANX1, GRM2, MAFB, MAD2L2, FLNA, GSTM5, CHD7, WT1, SYCP2, CD44,
CDH5, RAD51, GINS1, NOG, ADRM1, GJC1, FAS, LEF1, AHSP, CACNA1A, CHEK1, USP22, OTUD7B, IGFBP1, CNBP, SLC22A3, RET, SOS1, CASP4, CCDC86, CXCL12, NR4A3, DAB2IP, CASP2, S100A4,
TUBB2B, HYOU1, PKNOX1, KIF20B, ZPR1, RUNX1, APC2, RAD54L2, PDX1, SLCO2A1, RAPGEF3, TICAM1, CD200, SYCE1, CYP11A1, LRRK2, HPGD, MMP9, POLG, CYP19A1, RNASEL, POU2AF1, PLG, SEC61A1, PHF13,
REL, CDKN1C, SPINK2, DDIT3, PCSK5, BRAF, BCL6, DLL4, MC1R, RPS7, AVEN, EPO, MAP2K6, NR1H4, DDB2, ILK, CUL1, HIF1A, CD247, BCL2L11, PAXIP1, EHD4, SMAD7, ITGA1, BRCA2,
MTOR, IL6, CIT, SMARCB1, PLA2G4A, HAX1, NCKAP1, FGF8, TRPV5, ARHGAP1, ST14, RARA, IFT122, PLEKHA5, PPIF, ASXL1, BMP4, ETV5, DNASE2, CALCRL, COPS5, CYP26B1, GLRX, DIDO1, PLK4,
BCL11B, PKN1, CD274, REG1B, ENTPD5, PEX11B, PERP, PAWR, NGFR, ING1, ENDOG, LMO2, IQGAP2, HUS1, COPS6, DCN, MAP3K8, NCSTN, KDM4D, CCDC47, RAD54B, TDRD9, DDX25, MAPK9, ASCL1,
PRPF19, GALC, LEPR, HSPA4, RRN3, PAPOLB, RB1CC1, HSPA1B, CUL4A, LAMA1, M1AP, SESN2, CTSD, LIG4, BOLL, CITED2, PINK1, ARID3B, HRK, EPOR, UBR2, SPIB, TLR4, ZC3HC1, PLAT,
NOTCH2, STUB1, DFFB, BAD, FNIP1, OMA1, MAP2K4, SMPD1, KRT14, C1QA, LHCGR, CORO1A, SETD7, ALX3, CNOT7, KIDINS220, BAG6, CBS, TRIM54, FXN, PRICKLE1, RHO, TRPC5, MAPKAP1, FOXP3,
KRAS, FOXI3, RANBP1, PTPMT1, ANGPT2, TRIM27, ARHGEF15, NR1H3, DTX1, HSF1, GLIS2, NFYA, BRCA1, RNF8, TFAP2B, SH3GLB1, NFKBIA, GTF2A1, ANTXR2, KCNJ6, RANBP9, NINJ1, PDCD1, MTA1, PARK7,
ARNT, F2R, DHX58, NCOA5, EEF1E1, TPT1, RIF1, CTH, UACA, TRIP12, CASP9, MCM8, PITX3, KCNMA1, IL1R1, CENPA, POR, FAIM, FANCC, KAT14, TNFRSF1B, DNASE1L3, FADD, XPA, GINS4,
MIB1, CD22, LDLR, ATAT1, WASHC1, UCHL3, PARP2, PMAIP1, CD28, HTRA2, STK4, SIRT1, AKT1, CLP1, DAPK1, CYCS, HSP90AA1, CASP7, OSR1, TIPE2, EFNB2, RAD21L1, PTGS2, SLC6A3, RAF1,
AIP, MAP2K3, DPH1, TIAM1, ERCC3, ESR2, BTRC, GREM1, UPF1, UBC, LUM, ATP7A, CDK6, SHARPIN, LAMA5, LEMD3, PFDN5, PNPLA2, PRKCE, IL15RA, DAXX, CNR1, TAF4, TXN2, SSTR1,
PSME4, ERCC6, G2E3, PARP1, CP, BID, AURKB, AGO4, SIRT7, GPX1, SPINT1, EGLN3, HIP1, SSBP3, MIR451A, KLF10, LYNX1, CX3CL1, TNFRSF10A, STIL, DMBT1, PACS2, PICK1, MDM4, RNF7,
TDRD6, RPL22, CX3CR1, PIWIL2, RBBP6, CDCA8, DHX9, HAND2, NFAT5, SLC20A1, ERF, RORC, MYCN, MDC1, MAPK8IP1, MAEL, TFAP2D, HDAC3, HLTF, SMAD5, MED1, NOS3, CDK11A, SMG1, NCAPG2,
ETV2, CBFB, FAT4, SLC18A2, HOXA11, LHB, TMEM109, COL8A2, TCOF1, PTPN22, PLP1, SLX4, BMPR1A, RIPK3, LRP2, TCAP, DMRTC2, APEX2, PRKCD, RCAN1, NIT1, JUND, GLMP, GFRA3, AHCTF1,
GLMN, MERTK, MLH1, MIR144, UBA3, SURF1, GPX7, VCL, TASP1, CASP3, EEF2, PLA2G5, CERKL, STEAP3, APPL1, MORC1, NFKB2, USP47, FOXA1, SLC18A1, MKS1, HORMAD1, SPOP, TERF1, USE1,
KLF13, HNF4A, PKP3, BLM, GADD45GIP1, FCMR, BRD1, NR2E3, HMOX1, RBPJ, INS, FAF1, WDR83, COQ9, ADRB2, RAD54L, SFRP2, THOC1, PARL, CACFD1, PSEN2, TOPBP1, PIK3CA, GLRX3, LRP5,
COQ7, CRYBB2, GZMB, SOX11, SELENON, SPP1, SEC23B, MYH11, BLNK, SMAD3, YBX2, UBE2B, CPEB1, ATR, ERBB3, DCLRE1C, SNCA, CDKN1A, ATF4, RAC1, CHRNA7, BNIP3, BHLHE23, KITLG, CCNI,
E2F2
